Organism: Mus musculus
Source: PANTHER Pathway, Enrichment Map gene sets
Note: members projected from human orthologs

Genes (1):
Cbs

Pathway: Cysteine biosynthesis
Identifier: P02737
